# Hepatic Veno-Occlusive Disease

Organism: Homo sapiens
Source: DisGeNET, all sources
Class: Disease or Syndrome

Score 0.3 or more (2):
- CSF3 (colony stimulating factor 3)
- OCLN (occludin)

Score 0.1 to 0.3 (2):
- MMP9 (matrix metallopeptidase 9)
- HMOX1 (heme oxygenase 1)

Score below 0.1, mostly text-mined (33):
- XYLT2 (xylosyltransferase 2)
- SP110 (SP110 nuclear body protein)
- THBD (thrombomodulin)
- CD22 (CD22 molecule)
- GSTA1 (glutathione S-transferase alpha 1)
- TPMT (thiopurine S-methyltransferase)
- ALB (albumin)
- SERPINC1 (serpin family C member 1)
- DPYD (dihydropyrimidine dehydrogenase)
- TYMP (thymidine phosphorylase)
- ERCC1 (ERCC excision repair 1, endonuclease non-catalytic subunit)
- ERCC2 (ERCC excision repair 2, TFIIH core complex helicase subunit)
- FBL (fibrillarin rRNA 2'-O-methyltransferase)
- F5 (coagulation factor V)
- FCN2 (ficolin 2)
- GABPA (GA binding protein transcription factor subunit alpha)
- GSTT1 (glutathione S-transferase theta 1)
- HFE (homeostatic iron regulator)
- HSPD1 (heat shock protein family D (Hsp60) member 1)
- IGF1 (insulin like growth factor 1)
- IL1B (interleukin 1 beta)
- IL6 (interleukin 6)
- MTHFR (methylenetetrahydrofolate reductase)
- NFE2L2 (NFE2 like bZIP transcription factor 2)
- PML (PML nuclear body scaffold)
- TNF (tumor necrosis factor)
- TYMS (thymidylate synthetase)
- SCO2 (synthesis of cytochrome C oxidase 2)
- HPSE (heparanase)
- CABIN1 (calcineurin binding protein 1)
- FOXP3 (forkhead box P3)
- HSPA14 (heat shock protein family A (Hsp70) member 14)
- ASPG (asparaginase)

UMLS: C0019156
